Phenotype: epidermoblast
Species: Drosophila melanogaster
Database: FlyBase phenotype annotations (phenotypic class, or the anatomical structure affected)
Description: Progenitor of an epidermal cell.
Identifier: FBbt:00004994
Parent terms: is a developing embryonic structure; is a somatic precursor cell; part of epidermis; part of late embryo; part of ventral epidermis primordium

Genes whose perturbation gives this phenotype (1):
- Psn (Presenilin): Psn<C2> PMID:10206646; Psn<C1> PMID:10206646
